Gene set: Bilirubin metabolic disorder
Species: Homo sapiens
Database: Enrichr library Jensen DISEASES
Set type: genes associated with a disease
Resource: http://diseases.jensenlab.org/

Genes (36):
- SLCO1B3 (solute carrier organic anion transporter family member 1B3)
- ABCB11 (ATP binding cassette subfamily B member 11)
- UGP2 (UDP-glucose pyrophosphorylase 2)
- UGT1A5 (UDP glucuronosyltransferase family 1 member A5)
- BLVRA (biliverdin reductase A)
- ABCC4 (ATP binding cassette subfamily C member 4 (PEL blood group))
- ALB (albumin)
- HP (haptoglobin)
- HMOX1 (heme oxygenase 1)
- B3GAT2 (beta-1,3-glucuronyltransferase 2)
- OXT (oxytocin/neurophysin I prepropeptide)
- NT5C1A (5'-nucleotidase, cytosolic IA)
- GGT1 (gamma-glutamyltransferase 1)
- NR1I3 (nuclear receptor subfamily 1 group I member 3)
- UGT1A1 (UDP glucuronosyltransferase family 1 member A1)
- UGT1A7 (UDP glucuronosyltransferase family 1 member A7)
- ABCC3 (ATP binding cassette subfamily C member 3)
- F5H8K0
- RHCE (Rh blood group CcEe antigens)
- GGT2P (gamma-glutamyltransferase 2, pseudogene)
- LIAT1 (ligand of ATE1)
- ABCC2 (ATP binding cassette subfamily C member 2)
- F2 (coagulation factor II, thrombin)
- SLC35A2 (solute carrier family 35 member A2)
- NT5C2 (5'-nucleotidase, cytosolic II)
- UGT1A4 (UDP glucuronosyltransferase family 1 member A4)
- UGT1A3 (UDP glucuronosyltransferase family 1 member A3)
- GLS2 (glutaminase 2)
- UGT1A6 (UDP glucuronosyltransferase family 1 member A6)
- SLCO1B1 (solute carrier organic anion transporter family member 1B1)
- CNDP2 (carnosine dipeptidase 2)
- RHD (Rh blood group D antigen)
- SLCO1A2 (solute carrier organic anion transporter family member 1A2)
- UGT1A9 (UDP glucuronosyltransferase family 1 member A9)
- SLC25A13 (solute carrier family 25 member 13)
- PKM (pyruvate kinase M1/2)
